# mood disorder

Organism: Homo sapiens
Source: DISEASES (Jensen lab), knowledge channel; confidence from 1 to 5

A cognitive disorder that involves a disturbance in mood as the predominant underlying feature.

Genes annotated directly: confidence 5, MedlinePlus (7):
- CRY2 (cryptochrome circadian regulator 2)
- PER2 (period circadian regulator 2)
- OPN4 (opsin 4)
- HTR2A (5-hydroxytryptamine receptor 2A)
- CLOCK (clock circadian regulator)
- NPAS2 (neuronal PAS domain protein 2)
- BMAL1 (basic helix-loop-helix ARNT like 1)

Identifier: DOID:3324
Synonyms: affective disorder; affective disorders; episodic mood disorder; mood disorders
Parent terms: is a cognitive disorder
Child terms with annotated genes: depressive disorder (7)
